# Ras Signaling

Organism: Homo sapiens
Source: miEAA, miRPathDB WikiPathways mature

microRNAs (95):
- hsa-miR-422a
- hsa-miR-199a-3p
- hsa-miR-143-3p
- hsa-miR-3180-5p
- hsa-miR-126-3p
- hsa-miR-100-5p
- hsa-miR-371b-3p
- hsa-miR-4999-5p
- hsa-miR-19a-3p
- hsa-miR-4520-2-3p
- hsa-miR-296-5p
- hsa-miR-3115
- hsa-miR-7848-3p
- hsa-miR-185-5p
- hsa-miR-124-3p
- hsa-miR-203a-3p
- hsa-miR-1268b
- hsa-miR-488-5p
- hsa-miR-6796-5p
- hsa-miR-29b-3p
- hsa-miR-6883-3p
- hsa-miR-378a-3p
- hsa-miR-23b-3p
- hsa-miR-5572
- hsa-miR-6816-3p
- hsa-miR-27b-3p
- hsa-miR-200c-3p
- hsa-miR-30c-5p
- hsa-miR-4643
- hsa-miR-133b
- hsa-miR-582-5p
- hsa-miR-433-3p
- hsa-miR-483-3p
- hsa-miR-487a-3p
- hsa-miR-490-5p
- hsa-miR-8053
- hsa-miR-518f-3p
- hsa-miR-155-5p
- hsa-miR-224-5p
- hsa-miR-451a
- hsa-miR-27a-3p
- hsa-miR-22-3p
- hsa-miR-200b-3p
- hsa-miR-196b-5p
- hsa-miR-518b
- hsa-miR-34c-5p
- hsa-miR-497-5p
- hsa-miR-132-3p
- hsa-miR-6770-3p
- hsa-miR-206
- hsa-miR-448
- hsa-miR-30a-5p
- hsa-miR-145-5p
- hsa-miR-642b-5p
- hsa-miR-1909-3p
- hsa-miR-101-3p
- hsa-miR-585-3p
- hsa-miR-196b-3p
- hsa-miR-146b-5p
- hsa-miR-499a-5p
- hsa-miR-5000-5p
- hsa-miR-574-3p
- hsa-miR-4519
- hsa-miR-494-3p
- hsa-miR-3120-3p
- hsa-miR-218-5p
- hsa-miR-15a-5p
- hsa-miR-184
- hsa-miR-29a-3p
- hsa-miR-125b-5p
- hsa-miR-4761-5p
- hsa-miR-139-5p
- hsa-miR-34a-5p
- hsa-miR-520a-5p
- hsa-miR-424-5p
- hsa-miR-195-5p
- hsa-miR-365a-3p
- hsa-miR-214-3p
- hsa-miR-1268a
- hsa-miR-4718
- hsa-miR-125a-5p
- hsa-miR-1-3p
- hsa-miR-141-3p
- hsa-miR-7-5p
- hsa-miR-208a-3p
- hsa-miR-6717-5p
- hsa-miR-887-3p
- hsa-miR-181a-5p
- hsa-miR-525-5p
- hsa-miR-199a-5p
- hsa-miR-133a-3p
- hsa-miR-2054
- hsa-miR-29c-3p
- hsa-miR-429
- hsa-miR-152-3p
